Organism: Bos taurus
Source: Gene Ontology annotations
Aspect: biological process
Evidence codes: IEA electronic annotation

Genes annotated directly: involved in, IEA (4):
- SYT11 (synaptotagmin 11)
- SYT4 (synaptotagmin 4)
- VAMP3 (vesicle associated membrane protein 3)
- VAMP8 (vesicle associated membrane protein 8)

Further genes annotated to more specific terms (53):
- A0A3Q1NCE9
- ABCC8 (ATP binding cassette subfamily C member 8)
- ADRA2A (adrenoceptor alpha 2A)
- ANXA1 (annexin A1)
- APOE (apolipoprotein E)
- ATP9A (ATPase phospholipid transporting 9A)
- CBARP (CACN subunit beta associated regulatory protein)
- CD200 (CD200 molecule)
- CD84 (CD84 molecule)
- CHGA (chromogranin A)
- CRY1 (cryptochrome circadian regulator 1)
- CRY2 (cryptochrome circadian regulator 2)
- DNM1 (dynamin 1)
- DPH3 (diphthamide biosynthesis 3)
- DRD2 (dopamine receptor D2)
- DRD3 (dopamine receptor D3)
- DRD4 (dopamine receptor D4)
- ERP29 (endoplasmic reticulum protein 29)
- F2R (coagulation factor II thrombin receptor)
- FKBP1B (FKBP prolyl isomerase 1B)
- FOXO1 (forkhead box O1)
- FRMD4A (FERM domain containing 4A)
- GH1 (growth hormone 1)
- GHRL (ghrelin and obestatin prepropeptide)
- GJA1 (gap junction protein alpha 1)
- GNAO1 (G protein subunit alpha o1)
- HMGCR (3-hydroxy-3-methylglutaryl-CoA reductase)
- HTR1B (5-hydroxytryptamine receptor 1B)
- INHBB (inhibin subunit beta B)
- IRS1 (insulin receptor substrate 1)
- KCNB1 (potassium voltage-gated channel subfamily B member 1)
- KCNK9 (potassium two pore domain channel subfamily K member 9)
- LEP (leptin)
- NCKAP1L (NCK associated protein 1 like)
- NOTCH1 (notch receptor 1)
- NPVF (neuropeptide VF precursor)
- NR1H3 (nuclear receptor subfamily 1 group H member 3)
- OPRM1 (opioid receptor mu 1)
- PIM3 (Pim-3 proto-oncogene, serine/threonine kinase)
- PNKD (PNKD metallo-beta-lactamase domain containing)
- RAP1A (RAP1A, member of RAS oncogene family)
- RAP1B (RAP1B, member of RAS oncogene family)
- RHBDF1 (rhomboid 5 homolog 1)
- RHBDF2 (rhomboid 5 homolog 2)
- RSAD2 (radical S-adenosyl methionine domain containing 2)
- SERGEF (secretion regulating guanine nucleotide exchange factor)
- SIRT4 (sirtuin 4)
- SNCA (synuclein alpha)
- SRRM3 (serine/arginine repetitive matrix 3)
- STXBP3 (syntaxin binding protein 3)
- SYP (synaptophysin)
- TNFRSF1A (TNF receptor superfamily member 1A)
- VPS4B (vacuolar protein sorting 4 homolog B)

GO term: negative regulation of secretion by cell
Any process that stops, prevents or reduces the frequency, rate or extent of secretion by cell.
Identifier: GO:1903531
Synonyms: down regulation of cellular secretion; down regulation of secretion by cell; down-regulation of cellular secretion; down-regulation of secretion by cell; downregulation of cellular secretion; downregulation of secretion by cell
Parent terms: is a negative regulation of cellular process; is a negative regulation of secretion; is a regulation of secretion by cell
Regulates: negatively regulates secretion by cell
Child terms with annotated genes: negative regulation of extracellular matrix constituent secretion (2); negative regulation of serotonin secretion (1); negative regulation of catecholamine secretion (2); negative regulation of exocytosis (13); negative regulation of hormone secretion (20); negative regulation of neurotransmitter secretion (2); negative regulation of protein secretion (28)
